Organism: Mus musculus
Source: miEAA, RNALocate precursor

microRNAs (6):
mmu-mir-124-3, mmu-mir-134, mmu-mir-125b-1, mmu-mir-125b-2, mmu-mir-339, mmu-mir-99a

microRNA set: Synaptoneurosome
